# Endocrine Cells

Organism: Mus musculus
Source: miEAA, miRWalk Organs mature

microRNAs (1):
- mmu-miR-375-3p
